# poikiloderma with neutropenia

Organism: Saccharomyces cerevisiae S288C
Source: Alliance of Genome Resources disease annotations
Evidence codes: IEA electronic annotation

A skin disease characterized by poikiloderma, hyperkeratotic nails, generalized hyperkeratosis on palms and soles, neutropenia, short stature, and recurrent pulmonary infections and has material basis in mutation in the C16ORF57 gene on chromosome 16q13.

Associated genes (1):
- USB1 (phosphoric diester hydrolase): implicated via orthology, IEA based on USB1 (Hsa)

Identifier: DOID:0060551
Synonyms: Navajo immune deficient poikiloderma; Navajo poikiloderma; PN; poikiloderma with neutropenia, Clericuzio-type; USB1-related condition
Parent terms: is a autosomal recessive disease; is a neutropenia; is a Skin Abnormalities; is a Genetic Skin Diseases
